Organism: Rattus norvegicus
Source: Gene Ontology annotations
Aspect: molecular function
Evidence codes: IBA biological aspect of ancestor; IDA direct assay; IEA electronic annotation; ISO sequence orthology

Genes annotated directly (2):
- Mmgt1 (membrane magnesium transporter 1): enables, IEA; ISO
- Slc11a2 (solute carrier family 11 member 2): enables, IDA PMID:9242408; IBA; ISO

GO term: cobalt ion transmembrane transporter activity
Enables the transfer of cobalt (Co2+) ions from one side of a membrane to the other.
Identifier: GO:0015087
Parent terms: is a transition metal ion transmembrane transporter activity
